# Granulosa cell tumor

Organism: Homo sapiens
Source: miEAA, MNDR precursor

microRNAs (544):
hsa-mir-135b hsa-mir-760 hsa-mir-378f hsa-mir-662 hsa-mir-523 hsa-mir-524 hsa-mir-513a-2 hsa-mir-99a hsa-mir-595 hsa-mir-211 hsa-mir-188 hsa-mir-15b hsa-mir-181b-2 hsa-mir-514a-1 hsa-mir-320d-1 hsa-mir-520h hsa-mir-151b hsa-mir-521-2 hsa-let-7a-1 hsa-mir-511 hsa-mir-16-2 hsa-mir-136 hsa-mir-133a-2 hsa-mir-190b hsa-mir-30a
hsa-mir-575 hsa-mir-1286 hsa-mir-488 hsa-mir-1302-8 hsa-mir-1299 hsa-mir-7-3 hsa-mir-128-1 hsa-mir-570 hsa-mir-519a-2 hsa-mir-564 hsa-mir-146b hsa-mir-26a-1 hsa-mir-1287 hsa-mir-192 hsa-mir-409 hsa-mir-342 hsa-mir-520e hsa-let-7c hsa-mir-3179-2 hsa-mir-1-1 hsa-mir-935 hsa-mir-202 hsa-mir-124-2 hsa-mir-205 hsa-mir-655
hsa-mir-646 hsa-mir-181a-1 hsa-mir-411 hsa-mir-200c hsa-mir-451b hsa-mir-659 hsa-mir-450a-2 hsa-mir-331 hsa-let-7e hsa-mir-1-2 hsa-mir-218-2 hsa-mir-1909 hsa-let-7b hsa-mir-25 hsa-mir-424 hsa-mir-103a-2 hsa-mir-508 hsa-mir-26b hsa-mir-450a-1 hsa-mir-154 hsa-mir-941-4 hsa-mir-29b-1 hsa-mir-596 hsa-mir-625 hsa-mir-550a-1
hsa-mir-454 hsa-mir-545 hsa-mir-30c-1 hsa-mir-516a-1 hsa-mir-100 hsa-mir-378b hsa-mir-668 hsa-mir-1271 hsa-mir-433 hsa-mir-515-1 hsa-mir-221 hsa-mir-1471 hsa-mir-432 hsa-mir-522 hsa-mir-1302-5 hsa-mir-302e hsa-mir-548a-2 hsa-mir-648 hsa-mir-718 hsa-mir-1233-1 hsa-mir-378d-1 hsa-mir-509-1 hsa-mir-216b hsa-mir-505 hsa-mir-660
hsa-mir-107 hsa-mir-1285-2 hsa-mir-23a hsa-mir-216a hsa-mir-199b hsa-mir-525 hsa-mir-92b hsa-mir-494 hsa-mir-383 hsa-mir-493 hsa-mir-516b-1 hsa-mir-502 hsa-mir-27b hsa-mir-363 hsa-mir-520f hsa-mir-142 hsa-mir-302a hsa-mir-611 hsa-mir-376a-1 hsa-mir-509-3 hsa-mir-421 hsa-mir-520b hsa-mir-1305 hsa-mir-410 hsa-mir-326
hsa-mir-941-3 hsa-mir-141 hsa-mir-378g hsa-mir-197 hsa-mir-128-2 hsa-mir-519a-1 hsa-mir-208b hsa-mir-23b hsa-mir-599 hsa-mir-593 hsa-mir-590 hsa-mir-24-2 hsa-mir-135a-2 hsa-mir-185 hsa-mir-378a hsa-mir-663b hsa-mir-526b hsa-mir-550a-2 hsa-mir-1275 hsa-mir-1293 hsa-mir-635 hsa-mir-527 hsa-mir-9-1 hsa-mir-431 hsa-mir-517a
hsa-mir-592 hsa-mir-3151 hsa-mir-340 hsa-mir-196a-1 hsa-mir-122 hsa-let-7a-2 hsa-mir-135a-1 hsa-mir-571 hsa-mir-29a hsa-mir-133b hsa-mir-507 hsa-mir-1231 hsa-mir-601 hsa-mir-215 hsa-mir-139 hsa-mir-190a hsa-mir-15a hsa-mir-550a-3 hsa-mir-582 hsa-mir-624 hsa-mir-105-2 hsa-mir-532 hsa-mir-603 hsa-mir-483 hsa-mir-302c
hsa-mir-642a hsa-mir-181a-2 hsa-mir-520d hsa-mir-1297 hsa-mir-423 hsa-mir-92a-1 hsa-mir-124-3 hsa-mir-518a-2 hsa-mir-671 hsa-mir-495 hsa-let-7i hsa-mir-143 hsa-mir-138-2 hsa-mir-378i hsa-mir-146a hsa-mir-92a-2 hsa-mir-3940 hsa-mir-106b hsa-mir-200b hsa-mir-298 hsa-mir-28 hsa-mir-519e hsa-mir-1246 hsa-mir-3148 hsa-mir-181b-1
hsa-mir-125a hsa-mir-18b hsa-mir-1236 hsa-mir-26a-2 hsa-let-7f-2 hsa-mir-371a hsa-let-7d hsa-mir-93 hsa-mir-636 hsa-mir-187 hsa-mir-657 hsa-mir-196a-2 hsa-mir-449c hsa-mir-186 hsa-mir-598 hsa-mir-27a hsa-mir-338 hsa-mir-1266 hsa-mir-34c hsa-mir-1224 hsa-mir-500a hsa-mir-518c hsa-mir-101-2 hsa-mir-148b hsa-mir-302b
hsa-mir-1273c hsa-mir-491 hsa-mir-557 hsa-mir-1827 hsa-mir-370 hsa-mir-31 hsa-mir-1258 hsa-mir-9-3 hsa-mir-487b hsa-mir-198 hsa-mir-574 hsa-mir-512-1 hsa-mir-376c hsa-mir-369 hsa-mir-602 hsa-mir-504 hsa-mir-381 hsa-mir-499b hsa-mir-708 hsa-mir-647 hsa-mir-320b-1 hsa-mir-3186 hsa-let-7g hsa-mir-34b hsa-mir-629
hsa-mir-521-1 hsa-mir-301b hsa-mir-365a hsa-mir-134 hsa-mir-632 hsa-mir-9-2 hsa-mir-548c hsa-mir-155 hsa-mir-628 hsa-mir-335 hsa-mir-518e hsa-mir-2110 hsa-mir-514a-2 hsa-mir-1303 hsa-mir-518a-1 hsa-mir-3163 hsa-mir-149 hsa-mir-1301 hsa-mir-133a-1 hsa-mir-29c hsa-mir-520c hsa-mir-125b-2 hsa-mir-382 hsa-mir-617 hsa-mir-514a-3
hsa-mir-548a-1 hsa-mir-181d hsa-mir-509-2 hsa-mir-500b hsa-mir-1302-2 hsa-mir-1228 hsa-mir-103b-1 hsa-mir-223 hsa-mir-376a-2 hsa-mir-217 hsa-mir-614 hsa-mir-515-2 hsa-mir-378e hsa-mir-20b hsa-mir-425 hsa-mir-214 hsa-mir-518f hsa-mir-1245a hsa-mir-367 hsa-mir-301a hsa-mir-3130-1 hsa-mir-105-1 hsa-mir-148a hsa-mir-1245b hsa-mir-942
hsa-mir-320a hsa-mir-1247 hsa-mir-1260a hsa-mir-193a hsa-mir-329-1 hsa-mir-941-1 hsa-mir-661 hsa-mir-329-2 hsa-mir-1302-7 hsa-mir-591 hsa-mir-24-1 hsa-mir-302d hsa-mir-498 hsa-mir-652 hsa-mir-874 hsa-mir-345 hsa-mir-181c hsa-mir-182 hsa-mir-3196 hsa-mir-147a hsa-mir-744 hsa-mir-513b hsa-mir-191 hsa-mir-1183 hsa-mir-542
hsa-mir-766 hsa-mir-378h hsa-mir-619 hsa-mir-194-2 hsa-mir-550b-1 hsa-mir-150 hsa-mir-376b hsa-mir-517c hsa-mir-569 hsa-mir-98 hsa-mir-374a hsa-mir-16-1 hsa-mir-33b hsa-mir-561 hsa-mir-526a-1 hsa-mir-873 hsa-mir-484 hsa-mir-548a-3 hsa-mir-30e hsa-mir-492 hsa-mir-30b hsa-mir-640 hsa-mir-1322 hsa-mir-323b hsa-mir-548d-2
hsa-mir-519c hsa-mir-922 hsa-mir-103a-1 hsa-mir-145 hsa-mir-600 hsa-mir-621 hsa-mir-572 hsa-mir-124-1 hsa-mir-210 hsa-mir-577 hsa-mir-885 hsa-mir-506 hsa-mir-196b hsa-mir-224 hsa-mir-10a hsa-mir-641 hsa-mir-1285-1 hsa-mir-101-1 hsa-mir-1233-2 hsa-mir-29b-2 hsa-mir-153-2 hsa-mir-19a hsa-mir-7-1 hsa-mir-297 hsa-mir-152
hsa-mir-513c hsa-mir-1229 hsa-mir-487a hsa-mir-544b hsa-mir-130a hsa-mir-616 hsa-mir-589 hsa-mir-663a hsa-mir-147b hsa-mir-422a hsa-mir-212 hsa-mir-132 hsa-mir-126 hsa-mir-378d-2 hsa-mir-1227 hsa-mir-520a hsa-mir-605 hsa-mir-20a hsa-mir-129-1 hsa-mir-584 hsa-mir-140 hsa-mir-33a hsa-mir-144 hsa-mir-222 hsa-mir-320c-2
hsa-mir-18a hsa-mir-654 hsa-mir-550b-2 hsa-mir-622 hsa-mir-630 hsa-mir-1469 hsa-mir-1249 hsa-mir-361 hsa-mir-944 hsa-mir-10b hsa-mir-510 hsa-mir-138-1 hsa-mir-99b hsa-mir-519d hsa-mir-362 hsa-mir-194-1 hsa-mir-448 hsa-mir-429 hsa-mir-513a-1 hsa-mir-4306 hsa-mir-758 hsa-let-7a-3 hsa-mir-520g hsa-mir-199a-2 hsa-mir-151a
hsa-mir-3179-3 hsa-mir-129-2 hsa-mir-608 hsa-mir-125b-1 hsa-mir-497 hsa-mir-96 hsa-mir-452 hsa-mir-711 hsa-mir-32 hsa-mir-375 hsa-mir-95 hsa-mir-296 hsa-mir-183 hsa-mir-2861 hsa-mir-127 hsa-mir-17 hsa-mir-450b hsa-mir-449a hsa-mir-769 hsa-mir-765 hsa-mir-323a hsa-mir-551a hsa-mir-365b hsa-mir-1290 hsa-mir-1234
hsa-mir-130b hsa-mir-378c hsa-mir-1180 hsa-mir-200a hsa-mir-1256 hsa-mir-1915 hsa-mir-320e hsa-mir-933 hsa-mir-324 hsa-mir-767 hsa-mir-337 hsa-mir-21 hsa-mir-539 hsa-mir-938 hsa-mir-503 hsa-mir-320c-1 hsa-mir-499a hsa-mir-519b hsa-mir-1323 hsa-mir-455 hsa-mir-1296 hsa-mir-1179 hsa-mir-512-2 hsa-mir-302f hsa-mir-615
hsa-mir-1302-1 hsa-mir-374b hsa-mir-384 hsa-mir-501 hsa-mir-346 hsa-mir-204 hsa-mir-548d-1 hsa-mir-19b-2 hsa-mir-19b-1 hsa-mir-373 hsa-mir-320d-2 hsa-mir-1202 hsa-mir-610 hsa-mir-675 hsa-mir-299 hsa-mir-658 hsa-mir-199a-1 hsa-mir-1302-4 hsa-mir-218-1 hsa-mir-3179-1 hsa-mir-516b-2 hsa-mir-193b hsa-mir-1302-3 hsa-mir-490 hsa-mir-449b
hsa-mir-328 hsa-mir-34a hsa-mir-106a hsa-mir-548b hsa-mir-372 hsa-mir-339 hsa-mir-330 hsa-mir-516a-2 hsa-mir-208a hsa-mir-195 hsa-mir-451a hsa-mir-30d hsa-mir-377 hsa-mir-567 hsa-mir-1207 hsa-mir-637 hsa-mir-30c-2 hsa-mir-485 hsa-mir-642b hsa-mir-320b-2 hsa-mir-552 hsa-mir-633 hsa-mir-638 hsa-mir-544a hsa-mir-4257
hsa-mir-583 hsa-mir-612 hsa-mir-526a-2 hsa-mir-650 hsa-mir-627 hsa-mir-7-2 hsa-mir-489 hsa-mir-518b hsa-mir-1302-6 hsa-mir-22 hsa-mir-325 hsa-mir-300 hsa-mir-1181 hsa-mir-379 hsa-mir-2355 hsa-mir-153-1 hsa-mir-3130-2 hsa-mir-103b-2 hsa-let-7f-1
